Disease: Monostotic fibrous dysplasia
Species: Homo sapiens
Database: Orphanet rare diseases and associated genes
Identifier: ORPHA:93277
Parent terms: is a Fibrous dysplasia of bone

Associated genes (1):
- GNAS (GNAS complex locus): disease-causing somatic mutation(s), PMID:10535539 PMID:10646121
